# Pik3ca

Organism: Mus musculus
Source: miEAA, miRTarBase mature

microRNAs (12):
mmu-miR-1b-5p mmu-miR-297b-3p mmu-miR-324-3p mmu-miR-466a-3p mmu-miR-466b-3p mmu-miR-466c-3p mmu-miR-466d-3p mmu-miR-466e-3p mmu-miR-466f-3p mmu-miR-466p-3p mmu-miR-467f mmu-miR-467g
